Organism: Homo sapiens
Source: PathWhiz, Enrichment Map gene sets

Genes (7):
GNB1, AGTR1, GNAQ, GNG2, ACE, AGT, REN

Pathway: Irbesartan Action Pathway
Identifier: PW000281
